Transcription factor: ZNF80 (zinc finger protein 80)
Species: Homo sapiens
Database: ChEA3 tissue library, ovary
Content: genes co-expressed with the factor in samples of this tissue

Co-expressed genes (300):
RP3-509I19.1, CIBAR1P2, EEF1DP7, ACOT1, TCEA1P4, FARP2, CTD-3107M8.1, RP11-621H8.2, TEX13A, HMGB1P1, RP11-728L1.1, PRLHR, IQCF2, RP11-360K13.2, RP11-286B5.1, MARK2P13, PRPF38AP2, FNTAP1, RAB40AL, RP11-618I10.2, ESRRAP1, RP11-66N5.2, CRYZP2, RP11-358L22.2, NRBF2P4,
MS4A6E, RP3-476K8.4, EIF4A2P1, RP11-629O19.1, TRIM31, NFYAP1, RP3-407E4.4, RP11-589F4.2, IQSEC2, CCL17, HMGB3P4, RP11-254B13.4, CTD-2228K2.1, AC016561.1, RP11-1134I14.2, TMIGD2, SLC47A1P1, RP11-583F2.1, MRRFP1, OSTCP5, AC006033.22, RP11-795F19.5, KRT17P4, AC002075.3, RP11-214K3.5,
OR7E163P, RP11-536P16.5, RP11-123K3.4, ETFB, HNRNPUP1, RP11-337A23.5, MTND4P14, AC005102.1, TBCAP1, HNRNPKP5, MED28P7, LUZP2, SLC17A8, HNRNPA1P17, ZG16, KRTAP5-1, ZNF157, CLSTN3, HEPACAM2, AC092641.2, KRTAP5-11, LIAS, ENPP7P8, RP11-74K11.1, RP11-47F1.1,
DPY19L1P1, HRC, PEX5, C2orf42, RP11-792A8.1, CALM2P3, WDR27, ZNF2, KCTD18, FFAR4, MTCO3P21, COL28A1, GTF2IP8, RP3-406A7.5, VWC2, PRKAR1AP1, CNPY3, CH17-39B16.5, UNC45A, LRRC37A9P, PLEKHG6, SEC16B, ACTN4P1, NENFP1, THSD7A,
ZNF324B, ZACN, OSTCP6, F2RL3, RP11-723O4.6, STX6, AL358113.1, CCR2, AC068522.4, RP11-401E9.3, TRPM4, OR5P2, PFN1P8, IL17RB, RP3-522J7.5, APOBEC2, ATXN2L, FCHSD1, CABYR, CR1, TRIM60P19, IAPP, RP11-510I21.1, ZNF230, RNF222,
CDRT15P5, ACOXL, ZNF329, ALDH3A1, RP11-51L5.7, HTR7P1, OLFML2B, OR51V1, SIGLEC10, USP8, PRSS55, TMEM234, RPL3P6, CAPN3, CKAP2P1, RP11-718B12.1, RPS7P7, TMEM236, IDSP1, RP11-192M23.1, ANGPTL8, GPR78, TMPRSS11BNL, ACAD8, TNFRSF11A,
DSC2, FAM47E-STBD1, PLA2G4D, CCL16, HTN3, CLK2P1, POM121L8P, MAP7, CLHC1, BEAN1, STKLD1, LRP8, AP3B2, B3GNT6, USP8P1, MMEL1, RP11-598D12.1, KRT8P43, FGF22, RP11-88E18.1, GAPDHP32, RP11-616K22.1, APOC1P1, NANOGP4, SANBR,
TOP3A, RAC1P1, KB-1980E6.2, GPR26, DYDC2, CTD-2522E6.4, EML3, TAF9BP1, ATP8A2P3, TRIM15, POM121L4P, BRD1, SPATA31G1, AC012066.1, EXOC3L2, MAGEC1, ODAPH, RNF20, GYG2P1, ARHGAP25, APOBR, UBE2Q2P16, SLC35G5, MTCO1P24, KY,
IGHV3-35, AC007325.1, AC069513.1, DPEP2, SOX30, HSF4, AC007679.4, AL590762.6, RP11-351I21.6, GOLGA6L10, GNGT1, ZNF45, PGDP1, RP11-347C12.1, SCN3A, AGBL3, RP11-82O19.2, SIDT2, MGP, CLDN14, FTH1P12, RPSAP1, IL18RAP, SUPT20HL2, SHOX,
XXBAC-BPG116M5.17, TBC1D3JP, KCNJ5, RP11-43P8.2, PLCD4, RP5-1059H15.1, IL18R1, ZNF169, ERCC4, AZGP1, USP30, AC018865.5, GPKOW, PTMAP5, RP11-112J1.1, SPATA17, FN3K, DRC1, RP11-317B17.4, RP11-101O6.2, AC016549.1, ATP8B3, CCNG1P1, DMGDH, UBE2Q2P2,
SEC14L2, KCNIP2, RP11-266L9.6, AC115617.2, BTD, UGT1A3, OR8K4P, METTL22, SDHCP4, RP11-549B18.3, Z95114.7, ABCA7, PTGIR, ADAM24P, CCDC162P, BUB1B-PAK6, TLR6, ARHGAP42P2, HMGB3P2, AC098824.6, PA2G4P2, COQ10A, AC098817.5, EIF4BP2, OR13Z1P,
LA16C-431H6.6, UBE2V2P3, CTD-2207L17.1, SH2D3A, RP11-219A15.1, VDAC2P1, ADAM20, SYT7, CDK2AP2P2, PTGES3P1, CCT8P1, RRN3P3, FMO3, GBA3, HMGB1P10, SLC66A1, UGT1A2P, ACRV1, AC017035.2, TLCD3B, TTC36, RPL32P3, ITPRIPL1, OPA3, OS9
